GO term: positive regulation of mesenchymal to epithelial transition involved in metanephros morphogenesis
Species: Mus musculus
Database: Gene Ontology annotations
Description: Any process that increases the rate, frequency or extent of the transition where a mesenchymal cell establishes apical/basolateral polarity, forms intercellular adhesive junctions, synthesizes basement membrane components and becomes an epithelial cell that will contribute to the shaping of the metanephros.
Identifier: GO:0072108
Parent terms: is a regulation of mesenchymal to epithelial transition involved in metanephros morphogenesis; is a positive regulation of epithelial cell differentiation; is a positive regulation of morphogenesis of an epithelium
Regulates: positively regulates mesenchymal to epithelial transition involved in metanephros morphogenesis
Aspect: biological process
Evidence codes: IEA electronic annotation; IGI genetic interaction; IMP mutant phenotype; ISO sequence orthology

Genes annotated directly (4):
- Gdnf (glial cell line derived neurotrophic factor): involved in, IMP PMID:8657306
- Lif (leukemia inhibitory factor): involved in, IEA; ISO
- Pax2 (paired box 2): involved in, IGI with Pax8 PMID:12435636
- Pax8 (paired box 8): involved in, IMP PMID:12435636
